Organism: Homo sapiens
Source: miEAA, miRBase Seed family mature

microRNAs (1):
- hsa-miR-648

microRNA set: AGUGUGC
